Organism: Homo sapiens
Source: DisGeNET, all sources
Class: Neoplastic Process

Score below 0.1, mostly text-mined (10):
ACACB, BCL2A1, CREBBP, EGFR, ERBB2, RAP1A, NR2F1, TP53, MFN2, PELP1

Disease: Adenocarcinoma of salivary gland
UMLS: C0279746
